microRNA set: GAAAAGC
Species: Mus musculus
Database: miEAA, miRBase Seed family mature

microRNAs (1):
mmu-miR-5619-3p
